# proteasome-mediated ubiquitin-dependent protein catabolic process

Organism: Gallus gallus
Source: Gene Ontology annotations
Aspect: biological process
Evidence codes: IBA biological aspect of ancestor; IEA electronic annotation; ISS sequence or structural similarity

The chemical reactions and pathways resulting in the breakdown of a protein or peptide by hydrolysis of its peptide bonds, initiated by the covalent attachment of ubiquitin, and mediated by the proteasome.

Genes annotated directly (3):
- TNFAIP1 (TNF alpha induced protein 1): involved in, ISS; IBA
- ATXN3 (ataxin 3): involved in, ISS; IBA
- KLHL20 (kelch like family member 20): involved in, IEA; ISS; IBA

Genes annotated directly: involved in, IBA (73):
- TRIM71 (tripartite motif containing 71)
- KLHL21 (kelch like family member 21)
- RHOBTB3 (Rho related BTB domain containing 3)
- UBXN11 (UBX domain protein 11)
- DTL (denticleless E3 ubiquitin protein ligase homolog)
- NHLRC3 (NHL repeat containing 3)
- KLHL10 (kelch like family member 10)
- DTX3L (deltex E3 ubiquitin ligase 3L)
- HECTD1 (HECT domain E3 ubiquitin protein ligase 1)
- LOC428319 (kelch-like protein 23-like)
- NSFL1C (NSFL1 cofactor)
- PSMD4 (proteasome 26S subunit, non-ATPase 4)
- KLHL23 (kelch like family member 23)
- DTX1 (deltex E3 ubiquitin ligase 1)
- KLHL18 (kelch like family member 18)
- KBTBD2 (kelch repeat and BTB domain containing 2)
- ZFAND2A (zinc finger AN1-type containing 2A)
- KLHL36 (kelch like family member 36)
- KLHL26 (kelch like family member 26)
- GAN (gigaxonin)
- UBXN7 (UBX domain protein 7)
- RANBP10 (RAN binding protein 10)
- LOC431003 (E3 ubiquitin-protein ligase KCMF1-like)
- IVNS1ABP (influenza virus NS1A binding protein)
- PSMC6 (proteasome 26S subunit, ATPase 6)
- KBTBD8 (kelch repeat and BTB domain containing 8)
- KLHL5 (kelch like family member 5)
- AGAP3 (ArfGAP with GTPase domain, ankyrin repeat and PH domain 3)
- KLHL40 (kelch like family member 40)
- KLHL17 (kelch like family member 17)
- KLHL11 (kelch like family member 11)
- RNF145 (ring finger protein 145)
- KBTBD12 (kelch repeat and BTB domain containing 12)
- SPSB4 (splA/ryanodine receptor domain and SOCS box containing 4)
- GID8 (GID complex subunit 8)
- TRIM2 (tripartite motif containing 2)
- PSMD1 (proteasome 26S subunit, non-ATPase 1)
- WDR26 (WD repeat domain 26)
- PSMD14 (proteasome 26S subunit, non-ATPase 14)
- ASB1 (ankyrin repeat and SOCS box containing 1)
- A0A8V0XAP5
- KLHL38 (kelch like family member 38)
- DTX2 (deltex E3 ubiquitin ligase 2)
- VCP (valosin containing protein)
- PSMD7 (proteasome 26S subunit, non-ATPase 7)
- UBE2G1 (ubiquitin conjugating enzyme E2 G1)
- SIAH2 (siah E3 ubiquitin protein ligase 2)
- UBXN2A (UBX domain protein 2A)
- KLHL30 (kelch like family member 30)
- ZNRF2 (zinc and ring finger 2)
- TRIM3 (tripartite motif containing 3)
- SPSB1 (splA/ryanodine receptor domain and SOCS box containing 1)
- PSMD8 (proteasome 26S subunit, non-ATPase 8)
- KBTBD3 (kelch repeat and BTB domain containing 3)
- KLHL29 (kelch like family member 29)
- LOC121106446 (uncharacterized LOC121106446)
- KLHL2 (kelch like family member 2)
- KLHL24 (kelch like family member 24)
- KLHL9 (kelch like family member 9)
- PSMC1 (proteasome 26S subunit, ATPase 1)
- PSMD6 (proteasome 26S subunit, non-ATPase 6)
- KCTD2 (potassium channel tetramerization domain containing 2)
- A0A8V0Y811
- SPATA5L1 (spermatogenesis associated 5 like 1)
- KLHL7 (kelch like family member 7)
- LOC107050103 (E3 ubiquitin-protein ligase synoviolin-like)
- UBE3D (ubiquitin protein ligase E3D)
- KLHL1 (kelch like family member 1)
- RNF139 (ring finger protein 139)
- KCMF1 (potassium channel modulatory factor 1)
- FEM1A (fem-1 homolog A)
- UBXN2B (UBX domain protein 2B)
- SIAH3 (siah E3 ubiquitin protein ligase family member 3)

Genes annotated directly: involved in, IEA (60):
RNF126 PCBP2 USP28 TRIM45 SMAD6 PSMB2 LOC107051449 PARK2 SOCS7 PSMF1 SKP2 A0A8V0ZH27 USP14 FBXW8 FBXO28 CUL5 FBXW5 MARCHF8 FBXO31 CDC34 CTNNB1 KLHDC3 SIRT1 TBX21 ASB9
MTA1 FAF2 RNF122 HERC2 KIF14 NFE2L2 UBR1 AMBRA1 KLHDC2 SOCS2 RBX1 ANKRD9 FBXW7 ASB11 LRRC58 UBR5 DCAF13 UBE3A PSMB3 USP44 SIRT2 FBXO7 TOPORS DCAF1 UBR4
LZTR1 RNF7 MDM2 TRIM28 APPBP2 WWP2 CLOCK TRIM36 RAB40B LTN1

Genes annotated directly: involved in, IBA; IEA (35):
- ASB2 (ankyrin repeat and SOCS box containing 2)
- ASB7 (ankyrin repeat and SOCS box containing 7)
- CUL3 (cullin 3)
- CUL4A (cullin 4A)
- CUL4B (cullin 4B)
- DTX4 (deltex E3 ubiquitin ligase 4)
- FBXO11 (F-box protein 11)
- FBXO45 (F-box protein 45)
- FEM1C (fem-1 homolog C)
- HECTD3 (HECT domain E3 ubiquitin protein ligase 3)
- ITCH (itchy E3 ubiquitin protein ligase)
- KCTD10 (potassium channel tetramerization domain containing 10)
- KCTD17 (potassium channel tetramerization domain containing 17)
- KLHL22 (kelch like family member 22)
- KLHL3 (kelch like family member 3)
- KLHL42 (kelch like family member 42)
- KLHL6 (kelch like family member 6)
- LOC100858626 (AN1-type zinc finger protein 2B-like)
- NHLRC1 (NHL repeat containing E3 ubiquitin protein ligase 1)
- PSMA1 (proteasome subunit alpha 1)
- PSMA2 (proteasome subunit alpha 2)
- PSMA7 (proteasome subunit alpha 7)
- PSMB4 (proteasome subunit beta 4)
- PSMC5 (proteasome 26S subunit, ATPase 5)
- RFFL (ring finger and FYVE like domain containing E3 ubiquitin protein ligase)
- RFWD2 (ring finger and WD repeat domain 2)
- RNF34 (ring finger protein 34)
- SH3BGRL (SH3 domain binding glutamate rich protein like)
- SIAH1 (siah E3 ubiquitin protein ligase 1)
- SMURF2 (SMAD specific E3 ubiquitin protein ligase 2)
- SPOP (speckle type BTB/POZ protein)
- SPOPL (speckle type BTB/POZ protein like)
- UBE2B (ubiquitin conjugating enzyme E2 B)
- WWP1 (WW domain containing E3 ubiquitin protein ligase 1)
- ZNRF1 (zinc and ring finger 1)

Genes annotated directly: involved in, IEA; IBA (6):
RMND5A PSMA5 PSMB5 RAD23A RAD23B MAEA

Genes annotated directly: involved in, IBA; IEA; ISS (4):
- CRBN (cereblon)
- DDB1 (damage specific DNA binding protein 1)
- FEM1B (fem-1 homolog B)
- STUB1 (STIP1 homology and U-box containing protein 1)

Further genes annotated to more specific terms (53):
RIOK3, ANAPC4, FBXL5, ANAPC10, ELOB, FZR1, FBXO38, CDC16, ATE1, KLHDC1, CDC23, TRIP4, FBXW11, FBXL7, KLHL15, SKP1, FBXO46, FBXO2, FBXL21, FBXL16, FBXL2, FBXO48, FBXL22, FBXO39, ANAPC5,
FBXL18, TRAF7, CCNF, FBXO3, FBXO42, FBXL20, CDC20B, ASCC3, CDC26, ANAPC1, RNF10, DCAF12L2, UBR2, FBXO22, ANAPC16, FBXL8, CUL1, ASCC2, UBR3, KLHDC10, FBXO9, LOC419074, NEMF, CDC27, ANAPC7,
POLL, ANAPC2, FBXL15

Identifier: GO:0043161
Synonyms: proteasomal pathway; proteasomal ubiquitin-dependent protein breakdown; proteasomal ubiquitin-dependent protein catabolic process; proteasomal ubiquitin-dependent protein catabolism; proteasomal ubiquitin-dependent protein degradation
Parent terms: is a ubiquitin-dependent protein catabolic process; is a proteasomal protein catabolic process
Child terms with annotated genes: anaphase-promoting complex-dependent catabolic process (14); SCF-dependent proteasomal ubiquitin-dependent protein catabolic process (35); ubiquitin-dependent protein catabolic process via the N-end rule pathway (5); cytoplasm protein quality control by the ubiquitin-proteasome system (3); nuclear protein quality control by the ubiquitin-proteasome system (3); ubiquitin-dependent protein catabolic process via the C-end degron rule pathway (11); ribosome-associated ubiquitin-dependent protein catabolic process (7)
